Organism: Homo sapiens
Source: miEAA, miRWalk Organs mature

microRNAs (1):
- hsa-miR-616-3p

microRNA set: Carotid Artery Internal
